ZNF708 (zinc finger protein 708)
Homo sapiens, ChEA3, GTEx co-expression library

Content: the 300 genes whose expression follows the factor's most closely across GTEx samples

Co-expressed genes (300):
SLAIN1, FMNL2, ABCA2, ZNF536, PXK, TTYH2, CNTN2, MAG, UGT8, AGPAT4, TMEM144, CLDND1, ZFYVE16, MOG, ATG4C, CNTNAP4, NKAIN2, TMTC4, MBP, ST18, SLC5A11, SLC35A5, PIP4K2A, PEX5L, PACC1,
HAPLN2, ADARB2, PLP1, MRPS31P5, ERMN, ANLN, CNP, KLHL32, GPR62, NKX6-2, MARCKSL1, LMCD1-AS1, MVB12B, LHPP, LINC00609, FEZ1, SYNJ2, TBC1D12, EVI2A, RBM11, GPR37, MOBP, CNDP1, FA2H, S100B,
PACS2, LINC01445, RAPGEF5, NIPA1, GMFB, PAQR4, SLC44A1, LINC01630, SEPTIN8, GJC2, CHADL, PRRG1, CARNS1, GAL3ST1, PRR18, PSRC1, SEC14L5, RASSF2, LINC03122, IL1RAPL1, LINC01877, CDK18, SFT2D1, BCAS1, NKX2-2,
SPOCK3, APLP1, PAQR6, STMN4, DPYSL5, QKI, CEP97, C12orf76, RNF13, CMTM5, TMEM278, TMEM151A, MAP6D1, MTURN, SECISBP2L, NACAD, SEMA4D, CCP110, FUT8, PAQR8, SVIP, LANCL1, FAHD2CP, PLEKHB1, TRIM2,
PAFAH1B2, ENPP6, ENOPH1, LINC00639, PTPRD, MTMR10, RFTN2, ZNF738, SH3TC2, KIDINS220, LRRC63, LRRC8D, CADM4, LINC01978, DSCAML1, PDE6B, TMEM235, GPM6B, DBNDD2, COLGALT2, NIPAL3, ZFP90, BDNF-AS, ZNF24, TUBA1A,
TJAP1, SEC62, MOB3B, AMER2, PKP4, LMBRD1, RNF220, ZNF326, SOX8, ARHGAP21, CEP170, RUFY2, C10orf90, FGF1, DOCK10, RAP1GDS1, FRMD5, STXBP3, LINC02226, MTCL3, DENND5A, MAPK8IP1, NTM-AS1, ELMO1, LLGL1,
SHTN1, GFAP, ARHGAP22, CLIP2, LINC01608, KIF6, HCG23, ZNF664, MAP7, ASPA, KCNMB4, PMP2, TRAK2, PRPSAP2, LAMP2, QDPR, SIRT2, LINC01310, BEST1, GALC, MYRF, RBM48, SERINC1, CDK19, JAKMIP3,
TP53INP2, ATP8A1, TMC7, SPAST, ZNF260, DYNC1LI2, HDHD2, SLCO1A2, ZEB2, JAKMIP2, ROM1, ZDHHC17, SCRN1, ANKRD40, DDHD2, CCNE2, CPEB1-AS1, NSL1, NIFK-AS1, CPB2-AS1, GOLGA7, CLASP2, OR9A2, SEPTIN4, FAM221A,
RAB33A, ZFP14, BACE1, PAAF1, POGK, MEGF10, TMEFF1, DTX4, KCTD7, RTKN, IKZF5, FSD1L, JUN-DT, LINC01102, P2RX7, SLC24A2, CERCAM, FAM171A1, SLC48A1, NCAM1, LINC01549, ZNF407-AS1, PHF6, SPAG9, EDIL3,
FOXN2, CTNNA3, OR2L13, DNAJC6, GPRC5B, TBCB, PCDH9, DTNB, KCNJ10, MIGA1, LGI3, SYT9, ARL8A, CORO2B, TMEM229A, ENPP2, ZNF529, MOSPD2, TRAM1L1, FAM124A, KLK6, SANBR, HMSD, SEC22C, ADARB2-AS1,
GACAT3, DIP2B, C21orf91, ZNF397, CHST6, LINC00320, C18orf32, QTMAN, HIPK2, RAB39B, TSC22D4, SGPP1, WDFY3, DPYSL2, ZNF470, ACER3, IGIP, ZNF189, LINC01792, KCNH8, ANKIB1, RASGRP3, ZNF721, MTMR7, PAIP2B,
PEA15, ABHD17B, HDAC2-AS2, PRTFDC1, TSLIG2, POLR3G, LDLRAD4, FFAR1, FAM168A, TCEAL7, MAP4K4, FNTB, LPAR1, LINC02473, ATG12, FGFR1OP2, DNM3, ZSCAN32, RNF144A, ZDHHC14, RNF130, LINC00323, LINC02044, ZNF621, SGK3
